Organism: Homo sapiens
Source: miEAA, miRTarBase mature

microRNAs (59):
hsa-miR-548aq-3p, hsa-miR-6880-5p, hsa-miR-4446-5p, hsa-miR-4438, hsa-miR-548x-3p, hsa-miR-4659a-3p, hsa-miR-4701-3p, hsa-miR-125b-5p, hsa-miR-8071, hsa-miR-6807-5p, hsa-miR-548ac, hsa-miR-124-3p, hsa-miR-1293, hsa-miR-4279, hsa-miR-6795-3p, hsa-miR-6741-5p, hsa-miR-6748-3p, hsa-miR-615-5p, hsa-miR-7704, hsa-miR-548aj-3p, hsa-miR-7151-3p, hsa-miR-6735-3p, hsa-miR-4691-5p, hsa-miR-27b-3p, hsa-miR-548h-3p,
hsa-miR-548j-3p, hsa-miR-548bb-3p, hsa-miR-6736-5p, hsa-miR-548z, hsa-miR-3195, hsa-miR-3679-3p, hsa-let-7a-5p, hsa-miR-6826-3p, hsa-miR-548ah-3p, hsa-miR-548ae-3p, hsa-miR-363-5p, hsa-miR-7155-5p, hsa-miR-1250-3p, hsa-miR-214-5p, hsa-miR-6749-5p, hsa-miR-1262, hsa-miR-548d-3p, hsa-miR-4731-5p, hsa-miR-6745, hsa-miR-6756-5p, hsa-miR-548am-3p, hsa-miR-942-5p, hsa-miR-2861, hsa-miR-6887-3p, hsa-miR-3165,
hsa-miR-580-3p, hsa-miR-6792-3p, hsa-miR-4659b-3p, hsa-miR-504-3p, hsa-miR-4766-5p, hsa-miR-122-5p, hsa-miR-4483, hsa-miR-153-5p, hsa-miR-6766-5p

microRNA set: VDR
